GO term: hydroxypyruvate reductase (NADPH) activity
Species: Mus musculus
Database: Gene Ontology annotations
Description: Catalysis of the reaction: (R)-glycerate + NADP+ = 3-hydroxypyruvate + NADPH + H+.
Identifier: GO:0120509
Parent terms: is a hydroxypyruvate reductase [NAD(P)H] activity
Aspect: molecular function
Evidence codes: IEA electronic annotation; ISO sequence orthology

Genes annotated directly (1):
- Grhpr (glyoxylate reductase/hydroxypyruvate reductase): enables, IEA; ISO
